# regulation of osteoclast differentiation

Organism: Homo sapiens
Source: Harmonizome dataset GO Biological Process Annotations 2025
Set type: biological process
Association: gene-biological process associations from curated gene annotations
Measurement: association by literature curation

Any process that modulates the frequency, rate or extent of osteoclast differentiation. (Gene Ontology, GO_0045670)

Genes (47):
- BGLAP (bone gamma-carboxyglutamate protein)
- CALCA (calcitonin related polypeptide alpha)
- CAMK4 (calcium/calmodulin dependent protein kinase IV)
- CARTPT (CART prepropeptide)
- CCL3 (C-C motif chemokine ligand 3)
- CCR1 (C-C motif chemokine receptor 1)
- CEBPB (CCAAT enhancer binding protein beta)
- CSF1 (colony stimulating factor 1)
- EEIG1 (estrogen-induced osteoclastogenesis regulator 1)
- ERFE (erythroferrone)
- FBN1 (fibrillin 1)
- FSTL3 (follistatin like 3)
- GPR137 (G protein-coupled receptor 137)
- GPR137B (G protein-coupled receptor 137B)
- GPR55 (G protein-coupled receptor 55)
- IFNG (interferon gamma)
- IL12B (interleukin 12B)
- IL17F (interleukin 17F)
- IL23A (interleukin 23 subunit alpha)
- IL23R (interleukin 23 receptor)
- IL4 (interleukin 4)
- LILRA6 (leukocyte immunoglobulin like receptor A6)
- LILRB4 (leukocyte immunoglobulin like receptor B4)
- LRRC17 (leucine rich repeat containing 17)
- MAFB (MAF bZIP transcription factor B)
- MTOR (mechanistic target of rapamycin kinase)
- NEDD9 (neural precursor cell expressed, developmentally down-regulated 9)
- OCSTAMP (osteoclast stimulatory transmembrane protein)
- POU4F1 (POU class 4 homeobox 1)
- POU4F2 (POU class 4 homeobox 2)
- PPP3CA (protein phosphatase 3 catalytic subunit alpha)
- PRXL2A (peroxiredoxin like 2A)
- RPTOR (regulatory associated protein of MTOR complex 1)
- TCTA (T cell leukemia translocation altered)
- TLR3 (toll like receptor 3)
- TLR4 (toll like receptor 4)
- TM4SF19 (transmembrane 4 L six family member 19)
- TMEM178A (transmembrane protein 178A)
- TMEM64 (transmembrane protein 64)
- TNF (tumor necrosis factor)
- TNFAIP6 (TNF alpha induced protein 6)
- TNFRSF11A (TNF receptor superfamily member 11a)
- TNFRSF11B (TNF receptor superfamily member 11b)
- TNFSF11 (TNF superfamily member 11)
- TRAF6 (TNF receptor associated factor 6)
- UBASH3B (ubiquitin associated and SH3 domain containing B)
- ZNF675 (zinc finger protein 675)

Link: http://amigo.geneontology.org/amigo/term/GO:0045670
